# Chromosome 15q partial deletion

Organism: Homo sapiens
Source: Enrichr library Rare Diseases AutoRIF Gene Lists
Set type: genes associated with a disease
Resource: https://amp.pharm.mssm.edu/geneshot/

Genes (21):
BCR CATSPER1 CATSPER2 CHAT CHRNA7 CHSY1 ELN IDH1 IGF1R JAK2 MPL MYO5A NRXN1 PML PPIP5K1 PTER RAB27A SLC12A6 SNRPN ST8SIA2 STRC
